Disease: Barretts esophagus with high grade dysplasia
Species: Homo sapiens
Database: DisGeNET, all sources
UMLS: C1334003
Class: Disease or Syndrome

Score below 0.1, mostly text-mined (12):
EGFR, IFI27, PSMD9, S100A2, S100A8, TP53, ZNRD2, DCTN6, TMED7, TICAM2, TMED7-TICAM2, H3P23
